ITM2B-related cerebral amyloid angiopathy 1
Xenopus laevis, Alliance of Genome Resources disease annotations

A cerebral amyloid angiopathy characterized by onset in the 4th to 6th decade of life, progressive mental deterioration, spasticity, muscular rigidity but no tremors, spontaneous movements or sensory changes that has material basis in heterozygous mutation in the ITM2B gene on chromosome 13q14.

Identifier: DOID:0070029
Synonyms: ABRI AMYLOIDOSIS; cerebral amyloid angiopathy, British type; familial British dementia; FBD; presenile dementia with spastic ataxia
Parent terms: is a autosomal dominant disease; is a CST3-related cerebral amyloid angiopathy; is a cerebral amyloid angiopathy
Evidence codes: IEA electronic annotation

Associated genes (1):
- itm2b.L (integral membrane protein 2B L homeolog): marker via orthology, IEA based on ITM2B (Hsa)
